Organism: Homo sapiens
Source: Enrichr library DisGeNET
Set type: genes associated with a disease
Resource: https://www.disgenet.org

Genes (12):
IL2, KLF4, FSD1L, FSD1, MIR199B, KRT20, LIAT1, PCA3, ZNF215, MYC, MIR223, MIR143

Set: Cells in urine
